Organism: Mus musculus
Source: DrugCentral

Targets (4):
- Kcnj5 (potassium inwardly-rectifying channel, subfamily J, member 5): blocker; pIC50 4.3; ion channel
- Slc6a2 (solute carrier family 6 (neurotransmitter transporter, noradrenalin), member 2): pIC50 5.8; transporter
- Kcnj6 (potassium inwardly-rectifying channel, subfamily J, member 6): blocker; pIC50 4.4; ion channel
- Slc6a4 (solute carrier family 6 (neurotransmitter transporter, serotonin), member 4): pIC50 5.03; transporter

Compound: desipramine
